Mental Competency
Homo sapiens, Enrichr library PhenGenI Association 2021

Set type: genes mapped to variants associated with a trait
Resource: https://www.ncbi.nlm.nih.gov/gap/phegeni

Genes (178):
ACSS3, AGBL4, AHCYP4, AHCYP5, AIMP1P2, ALDH1A2, ANKRD13B, ANKRD50, APOOL, ARHGAP24, ARHGAP26, ARHGEF28, ASTN2, AVEN, BMPR1AP2, C1orf21, C4orf54, CAMK2A, CDC42P6, CDH10, CDK8, CHRM3, COL22A1, CRADD, CSF1,
CTTNBP2, CXorf51A, CYCSP22, CYCSP44, CYRIA, DCBLD1, DENND2B, DOK6, DPP6, DPYD, ECE1, EGLN3, EIF4A1P1, ENC1, FAT4, FHIT, FLJ46284, FLRT2, FMR1, FMR1-AS1, FMR1NB, GALC, GIT1, GLRA2, GPC5,
GPX1P2, GRIN2B, GTF3AP6, HDAC9, HIGD1AP15, HIVEP3, HMGN1P23, HNRNPA1P46, HNRNPA1P47, HNRNPCP10, HSP90AA4P, HSPA8P12, KCND2, KCNS3, KIAA1217, LINC00290, LINC00378, LINC00470, LINC00536, LINC00706, LINC02694, LINC02915, LINC03103, LINGO2, LIPC,
LOC101927967, LOC101928694, LOC101928767, LOC101929380, LOC101929468, LOC101929657, LOC101929710, LOC102724651, LOC102724784, LOC730100, LRRC4C, LRRC7, LRRTM4, LSAMP, LSM8, MALRD1, METTL4, MIR3169, MIR381HG, MIR4478, MIR487B, MIR513C, MIR514A3, MIR539, MIR544A,
MIR548F1, MIR889, MN1, MRPS18BP2, MRPS35P1, MRPS36P1, MTRNR2L5, MYO10, NEGR1, NEK3, NKAIN3, NPAP1, NPM1P25, NUCKS1, OPN5, PCMTD1P3, PDE4D, PELO, POLR2M, PPARGC1A, PRKCQ-AS1, PTBP2, PTCHD1-AS, PTCHD4, PXDNL,
RDH14, RGS18, RNA5SP173, RNA5SP228, RNA5SP73, RPL15P22, RPL31P32, RPL35AP19, RPL36AP1, RPS17P11, RPS27AP11, RPS3AP9, SEMA6D, SERBP1, SHOX2, SLC35A5, SLC44A3, SLC66A1LP, SLITRK2, SMLR1, SNAP25, SND1, SNRPN, SNTB1, SOCS5P5,
SORL1, SPANXN1, SPTSSA, SQOR, SRPX2, SUCLA2P2, SYT9, TBX18, TMEM131L, TMEM132C, TMEM200A, TMEM260, TNFSF18, TRIQK, TRPS1, TSHZ3, TXNP2, UBE2E4P, VPS53, WDR72, WFDC9, ZCCHC2, ZFPM2, ZFPM2-AS1, ZFYVE9P2,
ZNF277, ZNF518A, ZSCAN20
